Kinase: MAPK6 (mitogen-activated protein kinase 6)
Organism: Homo sapiens
Source: KEA3, HIPPIE library
Content: binding partners from HIPPIE

Interacting proteins (434):
A2M, AAAS, ABCD3, ACSL3, ACTG1, ACTR1B, ADRM1, AHSG, AIMP2, AKAP8L, ALB, AMBRA1, AMPH, ANAPC5, ANK3, ANKHD1, AP2S1, AP3D1, APBA2, APOA1, AQR, ARFGAP2, ARFGAP3, ARHGDIA, ARL6IP1,
ARMCX5, ARPC3, ASPM, ATAD3A, ATG9A, ATP1A1, ATP1B3, ATP5F1A, ATP5F1B, ATP5F1C, ATP5PD, ATP5PF, ATP6AP1, ATP6AP2, ATP6V1H, ATXN10, AURKA, AURKB, BAG2, BAG6, BARX1, BBS10, BCAP31, BCKDK, BOLA2,
BRCA2, BTAF1, C3, CA1, CA12, CAD, CALML5, CALR, CASP6, CCND3, CCNT1, CCNT2, CCP110, CCT2, CCT3, CCT4, CCT5, CCT6A, CCT7, CCT8, CDC42, CDC6, CDC7, CDH13, CDIPT,
CDO1, CEP55, CEPT1, CERS1, CFL1, CLPX, CMC2, CNTN1, CNTRL, COPS6, COXFA4, CRELD2, CSE1L, CTNNB1, CYRIB, CYTH2, DBN1, DCD, DCTN2, DDOST, DDR1, DGKZ, DHX34, DHX40, DIS3,
DKC1, DNAJA1, DNAJA2, DNAJB12, DNAJB6, DNAJC7, DPPA4, DSC3, DSP, DST, DTYMK, DYNC2I2, DYNLL1, ECH1, ECI2, ECPAS, EDF1, EEF1A2, EGLN3, EIF1, EIF2S3, EIF3C, EIF4A1, ELAVL1, ELOF1,
ELP1, EMD, FAF2, FAM162A, FANCI, FAR1, FARSA, FASTKD5, FBXL16, FDFT1, FGA, FGB, FGG, FOXO3, FOXRED2, FUNDC2, FXYD3, GALNT7, GATA1, GET3, GET4, GLRX3, GLUL, GNAS, GORASP1,
GPN1, GPX1, HACL1, HACL2, HAUS2, HAX1, HBB, HDAC11, HERC2, HIGD1A, HIP1, HMGN2, HNRNPA0, HNRNPD, HNRNPH3, HNRNPL, HOOK1, HPT, HSDL2, HSP90AB1, HSP90B1, HSPA4, HSPA4L, HSPA8, HSPB1,
HSPD1, HSPH1, HUWE1, IDH3B, IGHG2, ILF2, INS, IPO7, IPO9, IRAK1, IRS4, ITGB3BP, ITSN1, JUNB, KDSR, KLC1, KNSTRN, KRT10, KRT16, KRT6B, KRT90P, LAT, LETM1, LONP1, LONP2,
LPXN, LSM5, MACO1, MAGED1, MAGED2, MAP3K12, MAP3K7, MAP7D1, MAPK6, MAPKAP1, MAPKAPK5, MARCHF7, MASP1, MBIP, MCM3, MCM4, MCM7, MDK, METTL17, METTL2A, MFF, MGAT1, MIPEP, MIS18A, MLF2,
MOK, MON1A, MRPL17, MT-CO2, MTCH2, MYBL2, MYCBP2, MYO1B, MYO9A, MYOZ3, NAT9, NAXE, NCOA4, NDUFAF4, NDUFB10, NDUFS6, NECTIN2, NELFB, NEURL4, NOL4, NRXN2, NTPCR, NUDT5, OCRL, ORM1,
OSTF1, PCYT1A, PDCD6IP, PDLIM1, PFDN6, PHACTR3, PHC2, PHGDH, PIH1D1, PIK3R2, PLK1, PLS1, PNKD, POLD1, POLR1C, POLR2A, POLR2B, POLR2C, POLR2H, POLR2L, PPBP, PPFIA1, PPP1R7, PPP2R1A, PPT1,
PRAF2, PRKAB1, PRKAR1A, PRKAR2A, PRKCB, PRPF38A, PSAT1, PSIP1, PSMA2, PSMA7, PSMB2, PSMB4, PSMC1, PSMC2, PSMC3, PSMC5, PSMC6, PSMD1, PSMD11, PSMD12, PSMD13, PSMD14, PSMD2, PSMD3, PSMD4,
PSMD6, PSMD8, PSME1, PSME2, PSME3, PTOV1, RAB2A, RAB31, RAD23B, RAD50, RAF1, RANBP9, RAP1GAP, RARA, RBL1, RGS19, RICTOR, RIF1, RPA1, RPL10, RPS27, RPS27A, RPS27L, RRP7A, RSL1D1,
RTN4, SCD, SELENOK, SEPTIN3, SEPTIN5, SERPINA1, SERPINA4, SERPINB4, SFXN1, SGTA, SHC1, SLC1A5, SLC20A1, SLC25A10, SLC25A11, SLC25A3, SLC25A5, SLC27A4, SLC31A1, SLC41A3, SMAD6, SMS, SNAPC4, SNW1, SOCS3,
SPAG1, SPART, SPG7, SPRR2D, SPTLC1, SQSTM1, SRSF5, SSBP1, ST7, STIP1, STK40, STUB1, STX7, SUGT1, SUMO2, SUSD4, SYAP1, TCEAL1, TCP1, TDP2, TELO2, TEX264, TF, THAP4, TIMM50,
TM9SF2, TMBIM6, TMCO1, TMED7, TMEM165, TMEM41B, TMPO, TOMM20, TOMM34, TOR1AIP1, TP53, TPD52, TRAFD1, TRIM25, TRIM33, TRMT2A, TTK, TUBA1A, TUBA1C, TUBB2A, UBA52, UBE2L3, UBE2O, UBE3A, UBL4A,
UBR5, UCHL5, UQCRH, URB1, USP11, USP20, USP9X, VAMP7, VAT1, VDAC1, VDAC2, VIM, VPS18, VPS26C, WAPL, WDR26, WDR6, WFS1, WWC1, XPO1, YTHDF3, ZNF133, ZNF205, ZNF24, ZNF28,
ZNF281, ZNF331, ZNF579, ZNF600, ZNF671, ZNF7, ZNF775, ZNF813, ZNF92
